Organism: Nakaseomyces glabratus CBS 138
Source: Gene Ontology annotations
Aspect: molecular function
Evidence codes: IEA electronic annotation

Genes annotated directly: enables, IEA (4):
CAGL0E02783g, CAGL0L02629g, CAGL0M05357g, MET30

Further genes annotated to more specific terms (23):
- CAGL0H09438g
- CAGL0G07359g
- CAGL0G03663g
- CAGL0M03333g
- CAGL0L03410g
- HHT2 (histone H3)
- PEX15 (Pex15p)
- CAGL0K11440g
- CAGL0D02684g
- APS1 (Aps1p)
- CAGL0D05148g
- HHT3
- RHO1 (Rho family GTPase RHO1)
- CAGL0K06325g
- CAGL0I02948g
- CAGL0F04389g
- HHT1 (histone H3)
- CAGL0I02750g
- CAGL0L08624g
- CAGL0F02101g
- CAGL0B02013g
- CAGL0F05885g
- TEM1 (Ras family GTPase TEM1)

GO term: protein-macromolecule adaptor activity
An adaptor activity that brings together two or more macromolecules in contact, permitting those molecules to function in a coordinated way. The adaptor can bring together two proteins, or a protein and another macromolecule such as a lipid or a nucleic acid.
Identifier: GO:0030674
Synonyms: protein binding, bridging
Parent terms: is a molecular adaptor activity
Child terms with annotated genes: SNAP receptor activity (1); cytoskeletal adaptor activity (4); signaling adaptor activity (4); protein-membrane adaptor activity (6); cargo adaptor activity (2); chromatin-protein adaptor activity (6); kinetochore adaptor activity (1); molecular condensate scaffold activity (1); autophagy cargo adaptor activity (1)
